desmosome disassembly
Macaca mulatta, Gene Ontology annotations

The controlled breakdown of a desmosome. A desmosome is a patch-like intercellular junction found in vertebrate tissues, consisting of parallel zones of two cell membranes, separated by an space of 25-35 nm, and having dense fibrillar plaques in the subjacent cytoplasm.

Identifier: GO:0035921
Synonyms: desmosome dissociation
Parent terms: is a desmosome organization; is a cell-cell junction disassembly
Aspect: biological process
Evidence codes: IEA electronic annotation

Genes annotated directly (1):
- SNAI2 (snail family transcriptional repressor 2): involved in, IEA
